Organism: Escherichia coli K-12
Source: Gene Ontology annotations
Aspect: biological process
Evidence codes: IEA electronic annotation

Genes annotated directly (1):
- csrA (carbon storage regulator): involved in, IEA

Further genes annotated to more specific terms (10):
rseB, malT, crr, ptsH, murR, frsA, fucR, bglJ, rcsB, dgcC

GO term: regulation of carbohydrate metabolic process
Any process that modulates the frequency, rate or extent of the chemical reactions and pathways involving carbohydrates.
Identifier: GO:0006109
Synonyms: regulation of carbohydrate metabolism
Parent terms: is a regulation of primary metabolic process
Regulates: regulates carbohydrate metabolic process
Child terms with annotated genes: regulation of glucose metabolic process (1); regulation of polysaccharide metabolic process (3); regulation of carbohydrate biosynthetic process (2); regulation of carbohydrate catabolic process (6); negative regulation of carbohydrate metabolic process (1); positive regulation of carbohydrate metabolic process (3)
